# PD233597

Organism: Homo sapiens
Source: Probes & Drugs

Targets (9):
- NFKB2 (nuclear factor kappa B subunit 2): biochemical pActivity 5.64
- AMPC: biochemical pActivity 4.0
- RAB9A (RAB9A, member RAS oncogene family): biochemical pActivity 6.1
- RORC (RAR related orphan receptor C): biochemical pActivity 5.65
- NFKB1 (nuclear factor kappa B subunit 1): biochemical pActivity 5.64
- NPC1 (NPC intracellular cholesterol transporter 1): biochemical pActivity 6.0
- SMN1 (survival of motor neuron 1, telomeric): biochemical pActivity 5.4
- RELA (RELA proto-oncogene, NF-kB subunit): biochemical pActivity 5.64
- FTL (ferritin light chain): biochemical pActivity 4.55
